GRIN2D (Homo sapiens): relations recorded in MSigDB transcription factor motif sets

GRIN2D has its expression controlled by EBF2; HAND1; JUN; LEF1; MAZ; MEF2A; MYOD1; NHLH1; OR5I1; PAX4; RELA; REPIN1; RFX1; RREB1; RUNX1; SMAD1; SMAD3; STAT3; TCF12; TFAP4; ZBTB18; ZIC1; ZIC2; ZIC3.